Organism: Drosophila melanogaster
Source: Gene Ontology annotations
Aspect: cellular component
Evidence codes: IBA biological aspect of ancestor; IDA direct assay; IEA electronic annotation; IMP mutant phenotype

Genes annotated directly (6):
- Asap (ArfGAP with SH3 domain, ankyrin repeat and PH domain): located in, IEA
- Cad74A (Cadherin 74A): located in, IDA PMID:18708045
- Cad99C (Cadherin 99C): located in, IDA PMID:16260500; IDA PMID:16507588
- ck (crinkled): located in, IDA PMID:19270738; IDA PMID:25236597; IEA
- Moe (Moesin): is active in, IBA | located in, IEA
- WASp (WASp): located in, IMP PMID:14744998

Genes annotated directly: is active in, IBA (5):
Myo31DF Myo95E Myo61F promL CG45067

Further genes annotated to more specific terms (11):
boss chp Cln3 pHCl-2 PIP5K59B prom Sos Synd Tmem214 trp trpl

GO term: microvillus
Thin cylindrical membrane-covered projections on the surface of an animal cell containing a core bundle of actin filaments. Present in especially large numbers on the absorptive surface of intestinal cells.
Identifier: GO:0005902
Parent terms: is a actin-based cell projection
Child terms with annotated genes: microvillus membrane (9); rhabdomere microvillus (8)
